# retinitis pigmentosa 55

Organism: Rattus norvegicus
Source: Rat Genome Database disease ontology annotations
Evidence codes: ISO sequence orthology

A retinitis pigmentosa that has material basis in mutation in the ARL6 gene on chromosome 3q11.2.

Genes annotated directly (1):
- Arl6 (ARF like GTPase 6): ISO from OMIM; ISO from ClinVar PMID:15258860

Identifier: DOID:0110370
Synonyms: RP55
Parent terms: is a retinitis pigmentosa
